Relations of Saccharomyces cerevisiae SMC4 in curated interaction databases, through Pathway Commons

SMC4 interacts with CCR4 (BioGRID) [PMID 29158339]; MAS1 (IntAct/BioGRID) [PMID 11805826, 16429126]; NAB2 (BioGRID) [PMID 19840948]; NAF1 (IntAct) [PMID 14690591]; NET1 (IntAct) [PMID 10811823]; NUF2 (IntAct/BioGRID) [PMID 11087867]; SMC2 (IntAct/BioGRID) [PMID 10811823, 12719426, 16554755, 21441928, 26904946]; SMC3 (IntAct/BioGRID) [PMID 11087867, 21441928].
SMC4 is in a complex with SMC2 (IntAct) [PMID 14681455, 16756491].